Cell type: Dendritic cell, Lymph
Species: Homo sapiens
Database: CellMarker 2.0
Cell Ontology: CL:0000451
Papers: Single-Cell Survey of Human Lymphatics Unveils Marked Endothelial Cell Heterogeneity and Mechanisms of Homing for Neutrophils. Immunity 2019 (PMID 31402260)
Tissue: Lymph
Condition: normal

Marker genes (1):
- ITGAX (integrin subunit alpha X): experiment (PMID 31402260)
